Gene set: GOBP_NEGATIVE_REGULATION_OF_SIGNAL_TRANSDUCTION_IN_ABSENCE_OF_LIGAND
Species: Mus musculus
Database: MSigDB 2026.2.Mm, GO biological process
Description: negative regulation of signal transduction in absence of ligand
Exact source: GO:1901099

Members (32):
- Bcl2 (B cell leukemia/lymphoma 2)
- Mapk7 (mitogen-activated protein kinase 7)
- Stradb (STE20-related kinase adaptor beta)
- Gas1 (growth arrest specific 1)
- Hspa1b (heat shock protein family A (Hsp70) member 1B)
- Il1b (interleukin 1 beta)
- Csf2 (colony stimulating factor 2 (granulocyte-macrophage))
- Unc5b (unc-5 netrin receptor B)
- Fgf10 (fibroblast growth factor 10)
- Eya1 (EYA transcriptional coactivator and phosphatase 1)
- Ripk1 (receptor (TNFRSF)-interacting serine-threonine kinase 1)
- Gfral (GDNF family receptor alpha like)
- Nrg1 (neuregulin 1)
- Sgk3 (serum/glucocorticoid regulated kinase 3)
- Ctnna1 (catenin alpha 1)
- Cx3cr1 (C-X3-C motif chemokine receptor 1)
- Klf4 (Kruppel-like transcription factor 4 (gut))
- Fyn (Fyn proto-oncogene, Src family tyrosine kinase)
- Hspa1a (heat shock protein family A (Hsp70) member 1A)
- Gata1 (GATA binding protein 1)
- Snai2 (snail family zinc finger 2)
- Cx3cl1 (C-X3-C motif chemokine ligand 1)
- Tert (telomerase reverse transcriptase)
- Il7 (interleukin 7)
- Prdx2 (peroxiredoxin 2)
- Mcl1 (myeloid cell leukemia sequence 1)
- Tnf (tumor necrosis factor)
- Gdnf (glial cell line derived neurotrophic factor)
- Agap2 (ArfGAP with GTPase domain, ankyrin repeat and PH domain 2)
- Bcl2l10 (Bcl2-like 10)
- Map2k5 (mitogen-activated protein kinase kinase 5)
- Col2a1 (collagen, type II, alpha 1)
